Gene list: protruding tongue
Species: Homo sapiens
Database: Harmonizome dataset HPO Gene-Disease Associations
Description: Tongue extending beyond the alveolar ridges or teeth at rest. (Human Phenotype Ontology, HP_0010808)
Link: http://compbio.charite.de/hpoweb/showterm?id=HP:0010808
Set type: phenotype
Association: gene-phenotype associations by mapping disease genes to disease phenotypes
Measurement: association by data aggregation

Genes (14):
- ATRX (ATRX chromatin remodeler)
- GATA1 (GATA binding protein 1)
- FTO (FTO alpha-ketoglutarate dependent dioxygenase)
- NRXN1 (neurexin 1)
- FAM20C (FAM20C golgi associated secretory pathway kinase)
- CDKL5 (cyclin dependent kinase like 5)
- UBE3A (ubiquitin protein ligase E3A)
- EHMT1 (euchromatic histone lysine methyltransferase 1)
- MECP2 (methyl-CpG binding protein 2)
- CHUK (component of inhibitor of nuclear factor kappa B kinase complex)
- DNMT3B (DNA methyltransferase 3 beta)
- MGAT2 (alpha-1,6-mannosyl-glycoprotein 2-beta-N-acetylglucosaminyltransferase)
- PEX1 (peroxisomal biogenesis factor 1)
- INPP5E (inositol polyphosphate-5-phosphatase E)
